celf3
Homo sapiens, Harmonizome dataset GeneRIF Biological Term Annotations

CUGBP, Elav-like family member 3. Members of the CELF/BRUNOL protein family contain two N-terminal RNA recognition motif (RRM) domains, one C-terminal RRM domain, and a divergent segment of 160-230 aa between the second and third RRM domains. Members of this protein family regulate pre-mRNA alternative splicing and may also be involved in mRNA editing, and translation. Multiple alternatively spliced transcript variants encoding different isoforms have been identified in this gene. [provided by RefSeq, Feb 2010] (NCBI Entrez Gene Database, 11189)

Set type: biological term
Association: gene-biological term associations from literature-supported statements describing functions of genes
Measurement: association by literature curation

Genes (3):
- CELF3 (CUGBP Elav-like family member 3)
- SF1 (splicing factor 1)
- MIAT (myocardial infarction associated transcript)
